microRNA: hsa-miR-363-3p
Species: Homo sapiens
Database: ENCORI (starBase), predicted sites supported by Argonaute CLIP-seq

Targets (1610):
SLC25A32, FGD6, CUTC, XYLT2, TAF5L, SPSB1, KHNYN, ARIH2, CHD9, ZNF772, FAM120A, ZNF512B, SLC25A36, SERPINB6, SLC25A45, TOB2, TESK1, ZRANB2, DTD2, FERRY3, INO80D, KLF5, ZFHX3, ZNF322, CDR2L,
VPS4B, SAMD8, STYX, NPNT, ATP8B2, ZNF260, PTBP1, PCDH11X, RASAL2, ADM, TMEM184B, MBD2, OTULIN, NTN4, EPHA4, PEX3, DNAJB12, SRD5A1, ING3, DCP2, MKRN2, ZBTB11, DUSP10, LCOR, DENND5B,
RANBP9, PPID, ANTXR1, RAB18, EMB, INSIG1, NCOA3, PRKAA1, FMN2, THAP9, EVI5, BTG1, BCAT2, CD276, HAND2, TMEM87A, CANX, ZHX1, CHRM2, DACT1, SGK3, SMAD7, HOXA13, LGR4, CLCN5,
CEBPA, SOX4, GAA, CNOT4, BLTP3A, LIN54, TBC1D5, AP1M2, MRPS16, TMCC3, PTGER4, DHTKD1, PYGO2, RAB1A, SMG1, PDHB, ALG10, LMO2, TRAPPC13, KIF5B, SETD7, TTC9, RUNX1T1, ATF7IP, PPP1R15B,
SASS6, GPR180, TXNL1, GTF2A1, GPD2, WDR20, PDE10A, FNIP2, CHKA, RPL28, HAS2, TOR1AIP2, IMPA1, RBBP6, DCAF8, PIGA, ATRNL1, ILF3, AFAP1, NDUFA1, SATB1, UBE3A, DENND6A, NPTN, PTGES2,
CEP20, SMAD3, SCML2, AMPH, ADI1, DDHD2, EIF2AK2, CCND2, ASXL2, CGGBP1, H3-3B, APMAP, METTL16, ARG1, ABHD14B, ZNF267, CSMD1, ZNF92, EID2B, COL4A1, APLP2, FKBP14, RAB6B, GID4, HOXD13,
SBNO1, STX16, QSER1, DCLK1, SVIP, ZC2HC1A, SPAG5, PDS5B, GRHL2, BOD1L1, ZNF140, AP000944.5, DNAJB9, HERPUD2, HIVEP1, AFF3, MAP3K2, FAM110C, FAM174A, RNF38, SNAI1, MLLT10, NEFL, MARK1, CREB3L2,
UBTD2, PCNA, TMF1, TIA1, GPR137B, MIER1, SPOCK2, SLC7A6, MICU1, CPNE3, GIT2, AXL, CCDC85C, TLCD4, GPRASP3, GRIA1, HDIP1, ZNF587, ZMYM2, MET, PRDX5, RPS6KA4, RGS5, PCDH11Y, RYK,
SLC38A1, NOVA1, MRPL37, CLN8, STEAP2, FERMT2, PKDCC, SGPP1, SLC30A7, DKK3, ROBO1, OTUD6B, CALU, PPCS, CNNM4, NUFIP2, TRAM2, COL19A1, DUSP5, CILK1, PPP2R5A, NAA30, FADD, PPIP5K2, CIDEC,
RPRD2, HDHD2, ZCCHC14, CERK, TFPI2, GTF3C4, YOD1, MRS2, DDI2, PMEPA1, ZNF689, HGSNAT, NEO1, USP11, CFL2, PSD3, MAP9, KLHL3, CADM2, USP31, PTK2, SPARC, FAM76B, RAD21, ZBTB20,
NUDT21, BCL11A, SPIDR, KLHL42, IRS2, ROBO2, MIS12, FGF5, CPEB3, ZBTB18, ADD3, CALM3, SPATA2, ATXN7, PLEKHB2, UBXN1, SYN2, TCEAL4, NSD3, USP44, ARL5B, SRSF3, ZNF148, TNPO1, TRAFD1,
PKP4, PRDM15, COL1A2, LRP1B, NUCKS1, NUP160, BRMS1L, FZD10, MACROH2A1, CCAR1, SLC22A9, TEF, BMP2K, DHFR, KLHL11, SLC7A1, TRNT1, GSE1, DSTYK, SH2B3, GNPDA1, KRR1, AC136475.9, GLS, CLTA,
NR3C1, MAP4K4, GRAMD2B, MAP3K20, DCTN3, MTMR4, CD9, KDELR2, IFNAR2, CD2AP, CCNG1, ZNF121, COPS2, CNOT6, NRXN3, C21orf91, DIDO1, EP300, NEDD4L, NEBL, STRN, BLZF1, PSMD14, C6orf120, ARHGAP5,
ZNF714, MORC3, PNPO, SERBP1, PCDH20, EPC2, MOB4, F2RL1, NAPB, SETD1B, ERLIN2, FBXO28, RAB5A, YTHDF3, CNIH1, GATA2, TTC17, SIRPA, DCAF6, ABCC5, NAGA, STAU2, PLEKHA5, ADGRG6, HP1BP3,
CPSF2, ASB7, LATS2, RAB14, ARID1B, SUMF2, ZNF253, RASSF3, HERC4, COL27A1, PLPP3, CELF2, ATP5PB, AGO1, MAST3, ZCCHC2, HOXC8, SATB2, LAPTM4A, CDC42EP2, ATP6V1A, NAMPT, CPSF6, CPTP, PSMD5,
EXOC5, LPP, SRP9, LPL, SACM1L, SUPT16H, PCMTD1, TRAK2, PEAR1, WDR43, PTPN12, KAT6A, SLC11A2, ORC5, ZBTB10, ANKRD13C, SMPD1, SCARB2, TACC1, TENT4B, NT5E, ONECUT2, TES, DCP1A, C2orf69,
TMX4, CHIC1, PTEN, STX6, PLP2, TNKS, FUBP3, CDC37L1, LMBR1L, STIL, NOL7, JRKL, PALLD, PPP1R2, TTPAL, CHST12, TECPR2, BTBD2, MKLN1, NCKAP5, SYT1, MPP1, PRDM2, SLX4, UQCRB,
MAGOHB, ARL1, PCTP, TMEM181, ARHGEF10, FAR1, TMEM127, TTC28, GPATCH8, TPCN1, TPPP, NR1D2, ASAP1, EPN2, PPP4R2, MEF2D, ERP44, SOCS6, ZNF790, ATMIN, PDCD6IP, CAMK2A, IDH3A, CDH1, CCNC,
NCOA7, EPG5, SHE, MTPN, CDK5R1, USP34, RAP2B, OPA3, TAF15, PHF13, SOBP, NAB1, GLCCI1, MAP3K21, ADD1, PELI1, SEPTIN8, GATA6, ATP8B1, CHERP, CENPK, MDM2, E2F7, SLC37A3, PLEKHA1,
SZRD1, SCAF11, DNAJC27, NOLC1, TENT4A, PAPSS2, GEMIN2, AGGF1, FRYL, MAL2, TRIO, PPP1R37, KLF4, SRPK2, BASP1, WDFY3, CPT1A, SYNDIG1, MFHAS1, TBC1D8, MBOAT2, ZNF430, GAN, BCL9, GFPT2,
PAXIP1, SLC6A15, SLMAP, TMEM263, SC5D, MACF1, SNRPN, ELOA, PLD1, PTPRG, DENND1B, GOLGA8B, SLAIN1, UBXN4, P3H3, LAMP2, TNFRSF13B, TNKS2, SPOPL, ADIPOR2, FAM217B, TGFB1I1, TXLNA, CDCA7L, CNEP1R1,
BSDC1, MRTFB, NFIA, NEXMIF, MYO5A, PPTC7, CYLD, S100A2, PSMB6, EPB41L3, THOC2, SLC2A3, MECP2, NBR1, CLDN11, SLC46A3, PEAK1, PLPPR4, RNF19A, FECH, RABGAP1L, USF2, DDX3X, TMEM267, ZNF507,
UBIAD1, PCNX4, CEP135, FAM171B, ZMIZ1, SNAP23, ACTR3, PIKFYVE, ZMAT3, ZNF804A, LAMA4, GBP3, DST, ZNF711, MAP2K4, NF1, CBL, NF2, RAB11FIP1, DCUN1D4, SSR3, MYCBP, KMT5B, LIN7C, PIK3CB,
SAR1B, GOLPH3L, KIFBP, ZEB2, RNF215, ATP7B, LEPROTL1, RPL22L1, HNRNPM, ANGEL2, IDH1, TMEM128, SIK2, EIF5B, SMIM14, CDK17, MBD1, LYSMD3, ZBTB7A, SIK1, KLHDC10, STX17, CD55, CCL22, NLK,
GATAD2B, ERBB4, MYO18A, OGFOD1, USP25, AP1S3, VSIG10, SGK1, ZSCAN18, PAWR, OCIAD1, TRIM36, MIDEAS, SCG5, SERTAD4, ULBP2, ITGA8, YIPF5, ZNF506, XPNPEP3, FBN1, TMEM50A, CBLN2, TAB2, SLC1A2,
E2F3, CTDSPL, AC132217.2, CCDC117, AHR, EPB41L4A, SRXN1, MTHFD2, TENT2, EEF2K, IBTK, GSTA4, MYO1B, RAB29, NSD2, MYEOV, SNX10, RFX1, TXNIP, IFITM1, SMIM11, CALCOCO2, FAT1, ALDH1A3, LDHB,
OLFM1, ZNF224, ZDHHC21, MBNL1, EIF4G2, TULP4, TBL1XR1, HECTD2, ZNF813, EPS8, RALYL, RAB21, SNAP91, MCL1, MYCBP2, RTN1, CAVIN2, PLIN4, SEC62, PGAM5, PAX9, CREM, PPAT, SLC16A6, SSR2,
NUP43, RAB3B, CLGN, MYCL, CD46, MRPS21, LARP1, POU2AF1, INSM1, RFFL, ASPH, PPM1H, CCNE2, CNR1, DENND4B, SH3PXD2A, HMGCS2, GREM1, CUL4A, RECK, PTPN4, WRNIP1, EFNB2, CEBPB, RPS6KB1,
SKI, UTP15, TGIF1, CBFB, SDE2, TRAF3, IMPA2, RIC3, PRKAB2, AGFG1, IREB2, DCN, REST, CTDSPL2, DUSP6, HECTD1, NKAPD1, FAM20C, ERGIC2, ADAM19, RMND5A, ATP6V0A2, MAFG, FBXO30, TMEM121B,
SLC6A14, ETS1, CAND1, RPA2, GTF2E2, CHML, RNF166, MACIR, DNAJC30, ULK1, FST, AHCTF1, ANP32E, PAQR3, C6orf62, FZD4, RAB12, TXNRD1, UBE2G1, ATOSA, NPTX1, GDI2, MOCS2, ZNF654, FHL2,
CLIC4, CBX4, PTAR1, ATP2A2, RPL22, STAM, TMEM255A, ZDHHC5, SLC12A5, NEMP1, PDE4D, RPS24, SHCBP1, CLK3, FOSL2, TGFBR1, TMED5, ATXN1, ATOX1, DPY30, ADAMTSL1, ATP6V1B2, UBAC2, SREK1IP1, CNKSR2,
NAB2, SLC6A1, ZNF521, DSEL, GCLC, IRX2, PRPF40A, ASH1L, ADGRL4, APH1B, VPS54, FHIP2A, HAPSTR1, MSL1, RNF125, SH3D19, PLAGL2, SMIM26, USP38, ZNF365, MIB1, C11orf24, RORA, PPP1R3C, STARD7,
DDIT4, ACVRL1, RAB6A, OTUD4, CASD1, ZNRF2, NCK2, JPT2, LTAP1, CPD, TMEM268, AFF1, SYTL5, SNX13, NOL11, BAK1, ERRFI1, BLTP1, ELK4, PAX5, FNIP1, PTBP3, MRFAP1L1, FBXO41, LRCH2,
TNRC6B, AP000295.1, RBM10, CXorf38, MYO1C, DAG1, HNRNPA2B1, SMU1, CHCHD10, MIER3, LONRF3, TMCC1, N4BP2, CIAO2A, DUSP1, HACD3, PAFAH1B1, ARPP19, ELOVL4, MAN2A1, SPRYD4, PRKCE, HNRNPA3, ENPP4, PPP1R3D,
GDF11, KLF3, MED29, SREK1, DNAAF9, SMAD6, FAM91A1, TNPO3, EFNB3, FGF2, ZDHHC6, AZIN1, TM9SF3, SMURF1, TGM2, DPY19L4, ELL2, CMBL, DOCK9, PIK3C2A, GREB1L, DORIP1, TMEM242, MBOAT1, ZNF469,
MTCH1, MAPK1IP1L, LHFPL2, SLC50A1, KCNC4, CDK13, WDR4, RSBN1, WASL, MEX3C, HCN2, PITPNA, LBR, NIBAN1, RBM47, SERTAD2, ADRA2A, RNF13, AHCYL1, PTPN11, HYCC2, MTMR1, HMGCR, RGS3, RGL1,
RBFOX2, POLK, ARF1, DYNLT3, ZBTB34, PNISR, CNTNAP1, IL1R1, XRN1, GGA3, MEAK7, PI15, HMGA2, ANKRD46, HLF, ADAM10, LATS1, PSME3, PROX1, KDSR, ARK2N, WDR26, ATP13A3, USP21, CALD1,
RAB3C, RAP1A, SPTY2D1, AICDA, ABL2, PLEKHG3, TMEM9B, DENND11, VPS37B, YWHAH, COL12A1, ZNF776, SNAPC1, CDC6, C5orf24, RNF2, CCDC85A, KLF6, SLC9A1, SLC38A2, ZFYVE21, ADARB2, ZHX2, GOLM1, CCDC71L,
COX20, PGRMC2, SKIL, CIC, CEP350, PPP1R12B, ATL3, LYPLA1, KLHL15, ZNF532, NDFIP1, DYRK2, SYNJ1, TCFL5, SRPRA, ZNF827, TOP1, SESN3, KDM7A, GPM6B, ZNF595, SLC12A2, NUAK2, VMA21, GNS,
USP45, ATRX, SELENOT, VCL, QKI, PNRC2, FOXG1, MAST4, ZSCAN12, G2E3, KBTBD11-OT1, CDK16, LNPK, SLC35F1, MAP4K5, RNF214, ABHD12, EIF1, PIK3R3, TAGAP, ANK3, SLC39A6, JUN, MTMR6, PDZD8,
NUTF2, RDH10, TPM1, ARMC1, MSH2, ITM2B, TRIAP1, ANKRD17, TNFRSF10B, FAM135A, ZNF207, TNFRSF19, NFYC, MIMS1, GABARAPL1, SLC25A10, LTBP2, SQLE, ENTPD5, MFF, TASOR, POFUT3, FMR1, MOAP1, MAT2B,
RNF141, SESTD1, FOXO3, WNT5A, CST3, PEX5, MMP16, GPRC5A, NEK7, POLR2M, AARS1, CPEB2, SCRN1, GNAQ, FAS, SCN2A, SV2A, ITCH, ABHD2, ARPC2, ASF1B, PVR, RAP2A, ITSN2, MARCKS,
HECW2, STAG2, SLC9A2, RBAK, KLHL14, GANAB, COL5A1, PCDH1, ARRDC3, CPLX1, BPNT2, CCDC50, TCF4, CDKN1A, FAM168B, LRRC58, FOXN3, NRF1, JOSD1, KLF2, MSRB2, MTDH, ANKRA2, HRH1, RHPN2,
LIMCH1, TMED10, ATP6V1H, VCF1, GRAMD1B, GLYR1, CDC42SE2, SFMBT2, STRN3, ARFGEF2, INSR, UBE2Q2, PDE3B, PWP1, YAP1, WDR76, NFIC, TOB1, MIA3, TPD52, EZH2, MUCL1, CHMP7, SRRM4, HTT,
ALKBH3, ATAD2B, ZNF530, C19orf12, ANXA7, EGFL7, FAM219A, UBE2W, ABHD17C, SLC9A7, MAFK, ATP10D, SNN, PAIP1, MYNN, SFXN1, GOLGA4, EMCN, TNS1, IL6ST, VCPKMT, NSMAF, KATNIP, NOL4L, DOCK5,
CDH13, ADCY3, CENPN, PER2, PUS7L, RPP30, PTPN3, KDM2A, ACVR2B, TEAD1, SEMA6A, NRAS, ZNF791, SLC2A13, LRCH1, TM2D2, PIP5K1C, NOM1, AKAP10, LIMA1, TOR1B, ST3GAL2, RBM27, TMEM165, KCTD2,
REXO1, LMNB1, SIRT6, CEND1, ZNF264, PSMD12, MAP4K3, PLCL2, DUS2, RNF103, PFN2, DPYSL2, CUX1, RNF11, FAM220A, AC012213.5, GALNT7, SLFN5, ZFAND5, TENT5A, TARBP1, RRBP1, JMY, MARS1, DMD,
PHTF2, ATP5MJ, MAP1B, ITGB3, BMAL2, ANGPTL2, ALG10B, WEE1, ENTPD4, EGR1, HOXB8, ITGA5, GATA3, PLSCR4, ARID3A, SERTAD3, TFRC, ARRDC4, EIF1AX, ARID5B, CBLN4, JARID2, UBE2Z, FRY, EFR3A,
KPNA1, LPAR1, DNM1L, FNDC3B, SLC7A11, LYRM7, LRRC8B, CSF3, NDUFS1, IGFBP5, SNX18, LONP2, WDR81, ADO, AL121758.1, ACTR1A, HBS1L, RANBP2, GABRA2, GRAMD4, AP1G1, SLC45A3, ETAA1, TMEM143, BAG5,
UPF2, CCDC186, DOK4, FXR1, TPMT, SLC40A1, BCL11B, KAT2B, PAK2, BCL10, KCNA1, SUCO, C4orf46, NXPE3, STXBP1, NFIX, ATN1, ZNF721, MPHOSPH8, HMX3, SEC24A, MARCHF1, ATRN, KIF1B, HIPK3,
CLCC1, CD44, DMXL1, LGALS3BP, TP53, AUTS2, HNRNPU, REV3L, EFNA5, CD47, TET3, HACE1, NFYB, PTPRJ, STX11, REG1B, KIT, RAPH1, EEF1AKMT2, PAM, RPE, DIRAS1, CHGA, ABCD3, VPS36,
PITPNB, KLHL18, SOCS5, MME, HNRNPH1, ITGA6, CPEB4, ITPR1, FBXO11, TLR4, FNDC3A, IPO5, RPL37, SF3A1, SETD5, OTUD3, PHF1, AIFM1, NPC1, HIPK1, HOXD1, CACNA2D1, ABLIM1, DNAJC5, INSIG2,
CREB5, TRIM25, KLC1, BRPF3, KIF20A, PMM2, ATP11C, WASF3, SLC4A4, CHTOP, SUN1, CAMK1D, ADCY9, FUBP1, VMP1, CLTC, ARCN1, P2RY1, ZKSCAN8, SOX11, MYLIP, AP1AR, H3-5, GRHL1, HAND1,
PRKAA2, ACAP2, CRKL, LURAP1L, CASP3, MEIS3, NFAT5, BAZ2B, EDEM1, ZNF24, BRWD1, EPHA5, PAPOLA, DDX3Y, YIPF4, RAPGEF3, GIPC1, NFATC2IP, CBR4, AURKA, TRIP13, CAPRIN2, CCSER2, PDPN, DAB2IP,
EDIL3, PHC3, B4GALT1, G3BP2, TMT1A, ZFHX4, STAT2, TCP1, ABCA1, RBPJ, PROSER1, EEIG1, USP28, EXOC3, EIF3J, PPM1L, CAMTA1, FBXW7, SLC16A10, BZW1, AIDA, MTURN, XKR7, AC098850.3, MTFMT,
OSGIN2, RPL15, MTF1, UGP2, RBM39, PTGFRN, ZNF217, UBE2D1, TEX2, AC068896.1, RFX7, PALM2AKAP2, CCDC144A, ARL2BP, NFYA, POLR1B, EN2, NKX3-1, CXXC5, UVRAG, SF1, ARHGAP29, ARHGEF17, FAM13A, INHBB,
SRL, IL10RB, GLCE, ESM1, SDC2, DPYSL3, EML4, ACOX1, ITGAV, INO80E, STEAP3, FAM111A, CXCL5, NFIB, STOM, VAT1, PCDH9, TMEM47, SSBP3, MED19, LYSMD4, PARD3B, PPIC, CCT6A, FUT8,
COG3, LTBP1, EP400, CDK6, ATP5MC3, GUCY1A1, RAC1, SENP2, RPL26L1, XBP1, FARP1, NAPEPLD, CYRIB, RAB8B, GNG12, ARHGAP24, AFF4, RNF4, TTYH3, VPS18, SORBS1, COX8A, TRAK1, CFAP263, PPARA,
SLC23A2, KITLG, MTMR9, SH3BP4, GOLGA1, GPBP1L1, RBFOX1, AGPAT5, EEA1, ZNF292, JADE1, CACNA1I, WWP2, PITPNM2, DLST, KIAA0040, CMTR2, ARMCX5-GPRASP2, DERPC, KLHL31, GABPB1, CNRIP1, TPM4, TSC1, GXYLT1,
GLRX3, CNOT2, PHLPP2, SYPL1, EVX2, RNF44, CDKN1B, CDC42, ZFC3H1, PRELID3B, PLEKHG1, CHTF8, GAP43, SOX9, BICD2, MCOLN2, FRS2, MAN1A1, PRR16, FOXN2, DICER1, MYH9, NEFH, SLAIN2, TACC2,
CCND1, ASB1, BAZ2A, STC1, FBXO33, GSK3B, IGF2, BMPR2, DSC3, CDC27, CHP1, ATP2B4, PPP1R12A, WASHC5, FCHO2, ANAPC13, ARL10, SPECC1L, PDE8A, AL592490.1, CLSPN, HPS5, HOXA9, FZD6, PLAG1,
SYBU, ARIH1, IKZF2, ELOVL6, AC093884.1, PIM1, ABHD13, PDCD6, EPDR1, IGFBP3, PIK3R1, ZSCAN29, RIC1, NECAP1, SEL1L, SHISA5, BCL2L11, APPL1, RHOBTB3, CLDN12, PNMA1, ESRP1, RNF217, FILIP1, SASH1,
CNKSR3, LMBR1, TMC7, KDM4B, ITPRID2, ABCF2, KCNK1, EGR2, DKK1, BCAT1, SLC24A3, KPNA5, DBT, CENPF, EDEM3, PPP1R12C, WDR72, BSN, CD69, AC009779.3, ERBIN, MSANTD4, TMEM98, SCML1, PCGF3,
RRN3, BTG2, LIFR, RAP1B, ITPRIPL2, PRNP, AC021087.5, UST, ATP2B1, BCL7A, GNPDA2, DAAM1, AMOTL2, EIF5, MYT1L, TRAPPC2, RPSA, TAF1, MTF2, ADRB1, LARGE1, CISD2, GOLGA8A, LHFPL6, FKBP1A,
USP46, GOLGA3, RYBP, RBL2, SACS, SLC4A7, SLC25A16, S1PR1, EEF1E1, MPPED2
